# protein binding involved in heterotypic cell-cell adhesion

Organism: Gallus gallus
Source: Gene Ontology annotations
Aspect: molecular function
Evidence codes: IEA electronic annotation

Binding to a protein or protein complex contributing to the adhesion of two different types of cells.

Genes annotated directly (1):
- GLDN (gliomedin): enables, IEA

Identifier: GO:0086080
Parent terms: is a cell-cell adhesion mediator activity
